# TG(16:0/18:4(6Z,9Z,12Z,15Z)/24:1(15Z))

Organism: Homo sapiens
Source: Harmonizome dataset HMDB Metabolites of Enzymes
Set type: metabolite
Association: protein-metabolite associations by manual literature curation
Measurement: association by literature curation

Genes (34):
- APOA1 (apolipoprotein A1)
- APOA4 (apolipoprotein A4)
- APOA5 (apolipoprotein A5)
- APOB (apolipoprotein B)
- APOC3 (apolipoprotein C3)
- APOE (apolipoprotein E)
- CD36 (CD36 molecule (CD36 blood group))
- CEL (carboxyl ester lipase)
- CES1 (carboxylesterase 1)
- CETP (cholesteryl ester transfer protein)
- CPT1A (carnitine palmitoyltransferase 1A)
- CPT1B (carnitine palmitoyltransferase 1B)
- CPT2 (carnitine palmitoyltransferase 2)
- DGAT1 (diacylglycerol O-acyltransferase 1)
- DGAT2 (diacylglycerol O-acyltransferase 2)
- LIPA (lipase A, lysosomal acid type)
- LIPC (lipase C, hepatic type)
- LIPE (lipase E, hormone sensitive type)
- LIPF (lipase F, gastric type)
- LIPG (lipase G, endothelial type)
- LPL (lipoprotein lipase)
- MGLL (monoglyceride lipase)
- MOGAT1 (monoacylglycerol O-acyltransferase 1)
- MOGAT2 (monoacylglycerol O-acyltransferase 2)
- MOGAT3 (monoacylglycerol O-acyltransferase 3)
- MTTP (microsomal triglyceride transfer protein)
- P4HB (prolyl 4-hydroxylase subunit beta)
- PLB1 (phospholipase B1)
- PNLIP (pancreatic lipase)
- PNLIPRP1 (pancreatic lipase related protein 1)
- PNLIPRP2 (pancreatic lipase related protein 2 (gene/pseudogene))
- PNPLA3 (patatin like domain 3, 1-acylglycerol-3-phosphate O-acyltransferase)
- PNPLA4 (patatin like domain 4, phospholipase and triacylglycerol lipase)
- SLC27A1 (solute carrier family 27 member 1)

Link: http://www.hmdb.ca/metabolites/HMDB44513
